Organism: Saccharomyces cerevisiae S288C
Source: Gene Ontology annotations
Aspect: cellular component
Evidence codes: IBA biological aspect of ancestor; IDA direct assay; IEA electronic annotation

Genes annotated directly (7):
- ARN1 (siderophore transporter): located in, IDA PMID:10748025
- MSC2 (metal cation transporter MSC2): is active in, IBA
- RHO5 (Rho family GTPase RHO5): is active in, IBA
- SIT1 (siderophore transporter): located in, IDA PMID:10748025
- TRS85 (Trs85p): located in, IDA PMID:23129774
- VID24 (glucose-induced degradation complex subunit VID24): located in, IDA PMID:9508768
- YPT1 (Rab family GTPase YPT1): located in, IDA PMID:23129774

Genes annotated directly: located in, IEA (4):
APM1 VAB2 SYP1 HSE1

Further genes annotated to more specific terms (296):
YMD8, SSH4, ATG9, VPS24, TRS31, ANY1, KTD1, VPS35, RTT10, USE1, NEO1, BPH1, CSR1, VPS501, GLO3, PEP7, LST8, VPS54, VPS53, PDR17, SNC1, COS2, IST1, RHO1, VPS33,
LCB4, SNX4, EMP46, APM3, EXO70, TRS65, VFA1, YKT6, APM4, DOP1, YPP1, BSC6, VPS15, DID2, VPS68, LAA1, GLD1, VPS27, SEC16, MEH1, APS1, SEC2, NYV1, BRO1, PSD2,
ROY1, COS4, VRG4, KXD1, RER1, SRN2, TDA3, ALY2, ATG15, HVG1, MVP1, ENT3, SEC4, BCH1, TMN2, ERV25, ERP6, STP22, GEX1, SLA1, VPS21, COP1, MRL1, ERP2, ENB1,
RCY1, CPD1, BCH2, PSG1, BUD6, SEC7, SAR1, GAP1, RET2, ATG23, MON1, RAV2, BET5, DID4, VPS30, EAR1, ERP5, TRS120, YPT35, YPT53, SYN8, CCC2, SEC28, GOT1, TMS1,
SPO14, UFE1, YIP1, GEX2, SEC31, ERV29, VPS52, HSP12, YPT31, NHX1, YIF1, DOA4, TOR1, APS3, VTA1, ATX2, ALY1, EXO84, GYP7, CHM7, DRS2, GYL1, CAN1, SNA3, AST1,
TCA17, VPS29, SNF8, VMA21, BLS1, GAS1, HSV2, YAP1802, SEC27, DNF3, ATG20, ERV15, ERP4, BET1, CDC50, CHS5, PEP3, ATG27, EMP24, RRT2, APM2, CHS1, SNN1, SEC13, ERP1,
AGE1, SMF2, YPT52, STV1, MSB3, COS5, ARN2, UBX3, SLY1, ERV41, VPS60, TRS20, ATG8, SFB3, VPS20, PEP5, GYP5, HFD1, LTV1, SVP26, SEC22, SWH1, EMP70, COS6, BUD7,
ERV14, PIB1, END3, VPS55, TRS33, SLA2, VPS13, DOA1, VPS38, SEC26, MIL1, YIP3, EXP1, VPS9, FAB1, VTH1, SFB2, APS2, NEL1, GYP6, TRS23, VPS41, SLM4, RGD3, SNX41,
YHC3, MVB12, APL6, ENT1, YAP1801, PTM1, ATG21, RET3, VPS3, YHL017W, VPS25, SNC2, CHC1, APL3, PAN1, USO1, APL5, VTI1, SNF7, GTR1, TLG2, YPT10, SEC23, VPS1, LFT1,
LSB6, COS10, YOS1, GPA1, YPT32, YPT7, TLG1, BOS1, VPS16, MST27, SNX3, ATG18, VPS8, PEP8, KRE6, APL2, ENT2, COS9, SEC21, APL4, EMP47, GEF1, VAC14, VPS51, SEC20,
DAP1, SEC24, CNL1, COS3, ENT5, PEP12, CLC1, ERS1, RIM20, COS12, BLI1, VPS5, COS7, ERV46, LAA2, CHS3, ERP3, CDS1, VPS36, DNF1, ENT4, RFU1, AKR1, RSP5, COS1,
MYO2, CHS6, VPS28, MON2, TRS130, BET3, VPS34, MST28, VPS4, MUK1, GTR2, MTC1, BTN2, YOL107W, APL1, CCZ1, BIL2, CTR3, GCS1, UIP5, VPS17

GO term: cytoplasmic vesicle
A vesicle found in the cytoplasm of a cell.
Identifier: GO:0031410
Parent terms: is a intracellular vesicle; part of cytoplasm
Child terms with annotated genes: GARP complex (4); endosome (195); Golgi-associated vesicle (44); transport vesicle (48); coated vesicle (98); endocytic vesicle (10); cytoplasmic vesicle membrane (176); Cvt vesicle (1); chitosome (2); secretory vesicle (3)
